M15.55 Protein phosphorylation
Homo sapiens, BloodGen3 blood transcription modules

Module aggregate: A25
Method: co-expression across 16 blood transcriptome conditions

Genes (24):
- NAT1 (N-acetyltransferase 1)
- CLK1 (CDC like kinase 1)
- DMXL2 (Dmx like 2)
- NLRC5 (NLR family CARD domain containing 5)
- TIPRL (TOR signaling pathway regulator)
- PIK3CB (phosphatidylinositol-4,5-bisphosphate 3-kinase catalytic subunit beta)
- TMF1 (TATA element modulatory factor 1)
- ISY1 (ISY1 spliceosome associated protein)
- GABPB2 (GA binding protein transcription factor subunit beta 2)
- ARPC1B (actin related protein 2/3 complex subunit 1B)
- PDE4B (phosphodiesterase 4B)
- LYZ (lysozyme)
- WDR47 (WD repeat domain 47)
- CTNNB1 (catenin beta 1)
- HERC3 (HECT and RLD domain containing E3 ubiquitin protein ligase 3)
- MORC3 (MORC family CW-type zinc finger 3)
- HS.24119
- SPTLC1 (serine palmitoyltransferase long chain base subunit 1)
- KMT5B (lysine methyltransferase 5B)
- LOC643668
- KIF5B (kinesin family member 5B)
- C3orf38 (chromosome 3 open reading frame 38)
- OSBPL9 (oxysterol binding protein like 9)
- SPG21 (SPG21 abhydrolase domain containing, maspardin)
